Gene list: mTOR Signaling
Species: Homo sapiens
Database: Enrichr library Elsevier Pathway Collection
Set type: genes taking part in a curated pathway
Resource: http://www.transgene.ru/disease-pathways/

Genes (81):
- AMBRA1 (autophagy and beclin 1 regulator 1)
- SREBF1 (sterol regulatory element binding transcription factor 1)
- YY1 (YY1 transcription factor)
- MAPT (microtubule associated protein tau)
- RBX1 (ring-box 1)
- FOXO3 (forkhead box O3)
- PTEN (phosphatase and tensin homolog)
- MAP2K1 (mitogen-activated protein kinase kinase 1)
- RRAGA (Ras related GTP binding A)
- IRS2 (insulin receptor substrate 2)
- AKT1 (AKT serine/threonine kinase 1)
- LAMTOR2 (late endosomal/lysosomal adaptor, MAPK and MTOR activator 2)
- ULK1 (unc-51 like autophagy activating kinase 1)
- EIF4E (eukaryotic translation initiation factor 4E)
- TP53 (tumor protein p53)
- RPS6 (ribosomal protein S6)
- DDIT4 (DNA damage inducible transcript 4)
- EIF4EBP1 (eukaryotic translation initiation factor 4E binding protein 1)
- LAMTOR1 (late endosomal/lysosomal adaptor, MAPK and MTOR activator 1)
- ATG13 (autophagy related 13)
- RAF1 (Raf-1 proto-oncogene, serine/threonine kinase)
- PDPK1 (3-phosphoinositide dependent protein kinase 1)
- GRB2 (growth factor receptor bound protein 2)
- IRS1 (insulin receptor substrate 1)
- EIF4EBP2 (eukaryotic translation initiation factor 4E binding protein 2)
- IGF1R (insulin like growth factor 1 receptor)
- TSC2 (TSC complex subunit 2)
- ULK2 (unc-51 like autophagy activating kinase 2)
- SOS1 (SOS Ras/Rac guanine nucleotide exchange factor 1)
- BCL2L1 (BCL2 like 1)
- TBC1D7 (TBC1 domain family member 7)
- NFATC4 (nuclear factor of activated T cells 4)
- PPARGC1A (PPARG coactivator 1 alpha)
- LAMTOR3 (late endosomal/lysosomal adaptor, MAPK and MTOR activator 3)
- RPS6KB2 (ribosomal protein S6 kinase B2)
- RHEB (Ras homolog, mTORC1 binding)
- SGK1 (serum/glucocorticoid regulated kinase 1)
- LPIN1 (lipin 1)
- RRAGB (Ras related GTP binding B)
- RPTOR (regulatory associated protein of MTOR complex 1)
- IQGAP1 (IQ motif containing GTPase activating protein 1)
- RPS6KB1 (ribosomal protein S6 kinase B1)
- TFEB (transcription factor EB)
- CUL1 (cullin 1)
- RRAGD (Ras related GTP binding D)
- RRAGC (Ras related GTP binding C)
- CLIP1 (CAP-Gly domain containing linker protein 1)
- SKP1 (S-phase kinase associated protein 1)
- AKT1S1 (AKT1 substrate 1)
- PXN (paxillin)
- TERT (telomerase reverse transcriptase)
- RHOA (ras homolog family member A)
- STK11 (serine/threonine kinase 11)
- PRKCA (protein kinase C alpha)
- MTOR (mechanistic target of rapamycin kinase)
- MLST8 (MTOR associated protein MLST8)
- INS (insulin)
- SHC1 (SHC adaptor protein 1)
- IGF1 (insulin like growth factor 1)
- TSC1 (TSC complex subunit 1)
- RB1CC1 (RB1 inducible coiled-coil 1)
- GRB10 (growth factor receptor bound protein 10)
- KRAS (KRas proto-oncogene, GTPase)
- ATG14 (autophagy related 14)
- DEPTOR (DEP domain containing MTOR interacting protein)
- RPS6KA2 (ribosomal protein S6 kinase A2)
- SLC2A4 (solute carrier family 2 member 4)
- PRKAA1 (protein kinase AMP-activated catalytic subunit alpha 1)
- MAPK1 (mitogen-activated protein kinase 1)
- GSK3B (glycogen synthase kinase 3 beta)
- KCNJ11 (potassium inwardly rectifying channel subfamily J member 11)
- BTRC (beta-transducin repeat containing E3 ubiquitin protein ligase)
- RPS6KA1 (ribosomal protein S6 kinase A1)
- INSR (insulin receptor)
- PPARG (peroxisome proliferator activated receptor gamma)
- MAF1 (MAF1 negative regulator of RNA polymerase III)
- SLC2A5 (solute carrier family 2 member 5)
- DDIT4L (DNA damage inducible transcript 4 like)
- POLDIP3 (DNA polymerase delta interacting protein 3)
- STAT3 (signal transducer and activator of transcription 3)
- DAP (death associated protein)
